glial cell projection
Canis lupus familiaris, Gene Ontology annotations

A prolongation or process extending from a glial cell.

Identifier: GO:0097386
Parent terms: is a plasma membrane bounded cell projection
Child terms with annotated genes: astrocyte projection (4)
Aspect: cellular component
Evidence codes: IEA electronic annotation

Genes annotated directly: located in, IEA (4):
- CRB1 (crumbs cell polarity complex component 1)
- GFAP (glial fibrillary acidic protein)
- SCN7A (sodium voltage-gated channel alpha subunit 7)
- TMEM50A (transmembrane protein 50A)

Further genes annotated to more specific terms (3):
- PINK1 (PTEN induced kinase 1)
- HEPACAM (hepatic and glial cell adhesion molecule)
- CLCN2 (chloride voltage-gated channel 2)
